# TAS2R43 IDG GPCR ARCHS4 coexpression

Organism: Homo sapiens
Source: Enrichr library ARCHS4 IDG Coexp
Set type: genes whose expression correlates most with the named gene across public RNA-seq samples
Resource: http://amp.pharm.mssm.edu/archs4

Genes (299):
DOP1A, ZNF568, WTAP, PCDHB17P, FBXL20, AC011155.1, RP4-809F18.1, TCEANC, MYCBP2, ATP6AP1L, IFT172, TLCD5, TRAPPC2, ARMC8P1, PTPRG, LRGUK, RAB5CP1, UBE2CP2, RP11-815J4.6, CTC-535M15.1, TEX9, UIMC1, RLF, RP11-188C12.2, ZNF584,
FIGN, MYSM1, LAGE3P1, TPTE2P3, RP11-49K24.5, KHDRBS2, DNAH14, RP11-201O14.1, ATF2, AC007389.1, RRM2P2, FSIP2, ZNF223, RANBP6, INSL3, RPL5P23, VDAC1P13, ZNF559-ZNF177, TUT4, RP11-203I16.7, SPG11, ZNF654, RP3-522J7.5, THADA, FRMPD2B,
NREP, GCNT2, LATS1, NOP56P2, NPEPPS, KRT18P7, TRIM60P14, MRPL42, SF3A3P2, CCP110, PNOC, TMC3, HACD1, ZNF614, AC125634.1, SHOC1, ZNF626, CCT7P2, STAU2, ASS1P2, RP11-451O13.1, PXT1, STYK1, RP11-15K19.2, ZNF638,
NDST4, CTDSPL2, SLC16A14, ZNF117, DDHD1, SSBP2, PTPRQ, FZD3, KRT18P57, PCDHB2, FAM110D, SMU1, WDR35, MTCYBP14, AP5M1, TKTL1, LRRC18, ZNF300, TIGD2, GPHN, EPHA6, PAQR3, FAM86B2, CDKAL1, ZSCAN23,
TRBV26OR9-2, TUBB4BP2, PIGV, ADPRM, TRIM13, DDHD2, PIGU, RP11-798G7.4, RP11-384B12.3, BCL2, NDUFAF4P1, SCAI, AC090774.2, RP11-697E2.6, ZBTB37, EPHA4, OTOG, AC073063.10, CHMP4C, ZNF514, PCDHB5, IQCF3, EN2, PATE4, RP1-6P5.2,
RP11-995C19.2, RPS23P6, RP11-667M19.1, PCDHB3, FAUP2, ZNF37A, SPNS3, GDI2, RBM14-RBM4, KLHL2P1, GAD1, GPX6, RPL4P6, ZNF737, ZNF137P, RRN3P1, RP11-449H3.2, RP11-231E6.3, VN1R76P, EPM2AIP1, ACTG1P22, IQUB, ZZZ3, TENM4, CTA-331F8.1,
MKRN5P, NOTCH2NLA, ZNF160, PHTF1, PCDHA12, FAM30C, SP7, C5orf22, ARB2A, C2orf66, YEATS2, ALOXE3, ZNF326, HDX, LARP4P, VN1R108P, NUDT11, HBP1, ZNF808, ASS1P12, TTC5, ISCA2P1, SRBD1, MEIOSIN, SLC22A25,
PHKA1P1, CREB1, CXorf58, RP11-93K22.1, RP11-345P4.6, ANKRD20A18P, PCDH11X, ZNF542P, VPS13B, FSBP, ZNF606, SRP9, IGFL4, RP11-950K24.2, RP11-453N18.1, SERPINH1P1, SYT9, ANKRD61, WARS2, NTAN1P2, VPS8, TAS2R31, C12orf56, SMG1P1, ZNF730,
RP5-837I24.5, SLC25A12, BOLA2P3, SLIT2, RP11-384B12.2, FIGNL2, LL0XNC01-240C2.1, DCLRE1C, CBX5P1, ZNF207, AC084219.2, RP11-762H8.2, NPAT, PIKFYVE, ZNF749, BMS1P2, RANBP17, USP33, UTP4, AC024937.4, KRT8P47, ADAM20P1, AC002400.1, RP11-95J11.1, RPS4XP5,
RP11-393I2.2, APC, TAS2R46, RP11-777B9.4, BFSP2, ZNF615, KIAA1549, MAB21L1, AC012501.3, RP11-546M4.1, DCC, REV3L, RP11-73B8.2, CCDC144A, ERCC6L2, MGA, NUP93, FANCF, DCHS2, RP11-814E24.3, RB1CC1, NXNL1, MTCO3P39, DDX3P1, CCL17,
RPL17P40, RP5-966M1.7, PIAS1, FAM120B, TMEM14EP, MBD5, ICE2, TAS2R30, ZNF84, SLC35E2A, POU5F1P6, PCDHGB4, RP11-646I6.3, RP11-619A10.1, RP11-344E13.1, RP5-1049N15.2, CIAO1, HMSD, ZC4H2, RNF111, RP11-474L11.5, CIAPIN1P, AASDH, ZNF708, NECTIN4-AS1,
VEZT, DNAJB4, CCDC32, YPEL5P2, GMNC, WSB1, EEF1B2P1, MSX1, TIGD1, SYNE2, RP11-1070B7.3, NPM1P32, GPR63, INTS8, LRFN2, RP11-631M21.7, RTTN, WDR19, SMG1P3, RP11-21M7.2, RP11-455G16.1, OTUB2, SIKE1, CAPN6
